microRNA set: GO0050768 negative regulation of neurogenesis
Species: Rattus norvegicus
Database: miEAA, miRWalk GO mature

microRNAs (1):
- rno-miR-34a-5p
